# GO0060214 endocardium formation

Organism: Mus musculus
Source: miEAA, miRWalk GO mature

microRNAs (2):
mmu-miR-124-3p, mmu-miR-181a-5p
